methionine adenosyltransferase complex
Homo sapiens, miEAA, miRPathDB GO Cellular component mature

microRNAs (1):
- hsa-miR-21-3p
